KCMF1 (potassium channel modulatory factor 1)
Homo sapiens, ChEA3 tissue library, osteoblast

Content: genes co-expressed with the factor in samples of this tissue

Co-expressed genes (300):
GTF2E2, TIMM21, BUD31, GLRX2, TXNL1, CREM, CYCS, MSANTD3, SNRPB2, POLR3F, ZFAND2A, CCDC59, IER3IP1, DUSP12, SERTAD1, NIFK, RSL24D1, PSMD14, SUPT3H, FABP5, PSMD12, RRP15, POMP, UBE2V2, AATF,
RPF2, WDR89, PDCD10, TXN, RTRAF, IAH1, MED10, TIMM9, RBM34, CEP15, ZC3H15, RP11-382A20.3, ASF1A, GNG5, GEMIN2, RBBP8, KLHL2, SLC25A33, PIGH, PAK1IP1, PSMC1, PLGRKT, NOL7, CHCHD4, MRPS35,
NDUFAF4, TXNDC17, CDC123, TEX30, HDDC2, ZNF267, RPS28P7, LRRC75A, GPN3, DYNLL1, RPF1, DCUN1D5, VTA1, NAA20, TXNDC9, RLIG1, RP11-572P18.1, SSBP1, SMN2, SEC11A, RAB27A, C11orf58, SUGT1, UCHL5, ACP1,
TMA16, ENOPH1, PCGF6, CISD2, PRELID3B, ATG3, MTRF1L, CBX3, SFT2D1, TWNK, RPGR, YEATS4, ZCCHC17, ATF4, CACYBP, EIF4EBP1, TYW3, CEBPZ, ARG2, POLR2J, TFB2M, AK6, RNF2, PSMD7, PFDN2,
EIF4E, DENR, TMED1, BCL7C, GTF3C6, SNRNP27, COX16, MMADHC, LIN7B, PDCL3, MAK16, METAP2, COPS2, MZT1, SEC61G, PCMT1, MCTS1, GIN1, FUOM, TXNL4B, ACTR6, PHF24, RPP14, S100A2, MNAT1,
SEC61B, BRK1, MRPL18, FDXACB1, PSMC2, CEP83, CCT6A, DNTTIP2, UTP11, MCRIP1, C8orf88, EIF2S1, MLF1, NDUFA6, GGCT, THOC7, GTF2F2, MIX23, ANP32A, ALKBH3, UBE2E1, PLRG1, LLPH, ZNF93, TCP1,
DNAJC2, PSMA7, CEP20, CMC2, EIF3M, APOO, MRPL35, SREK1IP1, ESD, ATF3, COA8, CENPS, PPP2R3C, NUDT15, RPL22L1, MED18, ICAM3, SUB1, BCAS2, GTF2A2, BOLA3, NOP58, COXFA4, MRPL3, LIAS,
GNG10, ITGB1BP1, TMEM126A, FBXO45, MAGOHB, HAT1, HRAS, CHCHD3, FSAF1, TRMT10C, RP9, NTAQ1, ELOC, VCF1, GAR1, DPH3, PSMA1, PFDN1, TXNL4A, PRKRA, TIPIN, UQCC4, SMIM15, GTF3A, MDP1,
BOLA2, MOB4, NANOS3, PPCDC, BCL7A, GPATCH4, SMIM10L1, POLR2K, SEC11C, MRPL30, GTPBP8, MRPL47, ATP6V1D, UBE2N, ZCCHC10, PSMA3, FRG1, PRADC1, CCT8, LEO1, SNRPD1, ECE2, PPP1R14B, UBE2K, MED6,
SDHAF3, RARS1, TSR1, EMP3, FRG2FP, PSMA4, RPS12, PSPH, NOP10, EDF1, NOP16, TATDN1, GHITM, CCDC152, PSMD4, RPS27A, HSPE1, ATP5PO, TRIP4, MRPS17, PSMB1, DNAAF10, POLR3K, TMEM68, ARPC3,
LRRC40, TRDMT1, CCDC167, HPF1, DERL2, CRADD, IMMP1L, CINP, GNL2, CGAS, MRPS33, MRPS28, HSD3BP5, TMEM70, AIMP1, POLB, COPS8, FAM216A, TBCA, EEF1E1, RNASEH1, CD320, NR2C2AP, MRPL40, METTL18,
C5orf34, CWC27, COX17, C11orf98, GTPBP4, CMC1, VCF2, ORC5, TIMM10, MTRES1, RPL26L1, FABP5P7, MRPS18C, MANF, RWDD1, NDUFAF2, PSMD9, LTAP1, CWF19L2, PUS3, NGDN, ITPA, RNF7, NPM3, BLVRA
